Organism: Mus musculus
Source: Gene Ontology annotations
Aspect: biological process
Evidence codes: IBA biological aspect of ancestor; IDA direct assay; IEA electronic annotation; IEP expression pattern; IMP mutant phenotype; ISO sequence orthology; ISS sequence or structural similarity

Genes annotated directly (20):
- Stx1a (syntaxin 1A (brain)): involved in, IMP PMID:17502420
- Syngr4 (synaptogyrin 4): involved in, IBA
- Rab11fip5 (RAB11 family interacting protein 5 (class I)): involved in, IMP PMID:19335615; IBA
- Vamp2 (vesicle-associated membrane protein 2): involved in, IDA PMID:24356748; IEA
- Myh10 (myosin, heavy polypeptide 10, non-muscle): involved in, IMP PMID:28600434
- Myh9 (myosin, heavy polypeptide 9, non-muscle): involved in, IMP PMID:28600434; IEA; ISO
- Syngr1 (synaptogyrin 1): involved in, ISS; IBA; ISO; IEA
- Tmem79 (transmembrane protein 79): involved in, IMP PMID:24060273; IBA
- Rab3a (RAB3A, member RAS oncogene family): involved in, IEA; ISO
- Syngr2 (synaptogyrin 2): involved in, ISS; IBA; ISO
- Rab11b (RAB11B, member RAS oncogene family): involved in, IMP PMID:19335615; IBA; ISO
- Rab10 (RAB10, member RAS oncogene family): involved in, IEA; ISO
- Syngr3 (synaptogyrin 3): involved in, IMP PMID:10383386; IBA
- Vps41 (VPS41 HOPS complex subunit): involved in, ISO
- Tmed10 (transmembrane p24 trafficking protein 10): involved in, IEP PMID:17101722
- Pex5l (peroxisomal biogenesis factor 5-like): involved in, ISO
- Abca12 (ATP-binding cassette, sub-family A member 12): involved in, IEA; ISO
- Rab11fip1 (RAB11 family interacting protein 1 (class I)): involved in, IBA
- Cdk5 (cyclin dependent kinase 5): involved in, ISO
- Rab11fip2 (RAB11 family interacting protein 2 (class I)): involved in, IMP PMID:19335615; IBA

Genes annotated directly: involved in, IEA (4):
Cadps, Cadps2, Vamp1, Vamp3

Genes annotated directly: involved in, ISS; IEA; ISO (4):
- Crhbp (corticotropin releasing hormone binding protein)
- Rab26 (RAB26, member RAS oncogene family)
- Rab31 (RAB31, member RAS oncogene family)
- Steap2 (six transmembrane epithelial antigen of prostate 2)

Further genes annotated to more specific terms (110):
Syt9 Nr4a3 Ppfia3 Sptbn2 Nlrp5 Eqtn Rapgef4 Snapin Kctd9 Tspan18 Sdf4 Ccl3 Scn11a Syt7 Fcer1a P2rx1 Mrgprx2 Cplx4 Pi4k2a Orai1 Stxbp3 Fcer1g Rasef Clnk Myo1f
Mrgprb2 Otof Coro1a Rph3al Snap23 Arl8b Syt12 Grp Doc2a Prkaca Cd300a Plek Chga Syt1 Doc2g Stx2 Rasgrp1 Stx11 Kit Syt13 Syt11 Rims2 Stx4a Napa Efr3a
Syt6 Nkg7 Gpr15lg Ppp3cb Unc13c Doc2b Erc2 Stx19 Stxbp1 Stx1b Vamp8 Cacna1c Cbl Syt4 Cacna1a Lyn Cplx2 Sv2a Reln Ighe Adora3 Syt8 Rph3a Milr1 Stxbp2
Snap47 Rab27a Unc13a Anxa3 P2rx7 Syt10 Trim9 Btk Erc1 Gnai1 Gnaq Snap29 Unc13d Pla2g3 Arhgap17 Syk Cplx1 Snca Syt2 Mrgprb1 Rims3 Snap25 Ywhaz Cplx3 Rims1
Syt5 Tph1 Slc18a2 Fcgr4 Prrt2 Unc13b Vamp7 Rab44 Syn2 Synj1

GO term: regulated exocytosis
A process of exocytosis in which soluble proteins and other substances are initially stored in secretory vesicles for later release. It is found mainly in cells that are specialized for secreting products such as hormones, neurotransmitters, or digestive enzymes rapidly on demand.
Identifier: GO:0045055
Synonyms: regulated secretory pathway
Parent terms: is a exocytosis
Child terms with annotated genes: platelet degranulation (7); synaptic vesicle exocytosis (62); calcium-ion regulated exocytosis (41); leukocyte degranulation (42)
